Organism: Homo sapiens
Source: ChEA3 tissue library, urinary
Content: genes co-expressed with the factor in samples of this tissue

Co-expressed genes (300):
ARB2BP NEFH SPANXN1 OR3A2 IGF2BP2 C14orf39 MMD MEIOB SH2D5 RAD21L1 LAMC1 OR3A1 LRP12 OR1R1 GPR156 DRC10 OR1AC1P BCHE EPHB1 ARL4C CDV3 UGCG CLDN1 ISM1 LAMA1
SEMA3A SLN MICB DCAF12L1 IGF2BP3 PLCB4 MDGA2 MSMO1 LAPTM4B PLAU PDIA6 CTSLP4 HSP90B1 OGFRL1 MCU PLPPR5 BNC1 LRRC20 SLC39A10 TEX19 NAP1L1 NECTIN3 XRN2 FOXE1 GJC1
OTUB2 SNAPC1 PODXL2 DCBLD2 AHCTF1 CDCA7L NHS TP53BP2 LRRN4 SYCP2 STARD4 EIF3M GPR143 IL23A TNFRSF6B PDGFC PLAG1 AK5 ELOVL6 ZNF730 TNNT1 FADS1 CALU LAMB1 FN1
TNIK FKBP10 UBASH3B SRP72 ZNF608 CRLS1 EREG ELOVL5 ACTL6A PYGB CHRDL1 SRSF12 VCL HMGCS1 TDRD9 UNC13A CBX3 CLDN12 SOAT1 SSR3 CFAP52 XPNPEP1 SPRY2 SQLE SLC35F2
SPCS3 KIRREL2 PCSK1 GDF11 SNX6 RP11-153F5.3 ARMC3 PLCH1 IRX4 HMGCR LIPG C6orf118 ZNF560 OLA1 BZW1 DCAF12L2 MSANTD3-TMEFF1 SLC16A1 KIRREL1 SMOX TM4SF18 DCDC2 ADRB2 ECT2 ZNF496
LDLR MSANTD3 PPP4R4 GRIN2A NRG1 HS3ST3A1 LRP4 WBP1LP5 FTSJ1 HIF1A KCNH1 TBX15 CASK SMARCAD1 HKDC1 ACAT2 TNFRSF8 FAM3C2P FLRT3 ZNF311 PTGER2 OR3A5P SALL1 FGD6 JAG1
STX2 INSIG1 BCAT1 KLHL1 PDIA4 C18orf63 PTGFRN CD109 PVR C4orf46 AGPAT4 ADAMTS3 HSDL1 TRIB3 KCNS1 GALNT7 CEP170 GPX8 ZNF281 SND1 GSDME TLE1 ZC4H2 CLEC18B WWTR1
TCAM1P TTI1 TFPI2 DBF4 MINPP1 HNRNPDL PSMC6 NXN IL17RD MYEF2 STMN1 HSBP1 TNFSF9 MSANTD4 TNFRSF10B JADE3 OPCML STAG3 C11orf87 TENM4 RP11-478C6.5 GPR45 ADAMTS12 CAPN2 PCSK9
OLFM3 SCUBE3 SLC43A3 RAB3B FGFR1 CEP250 C18orf54 NCBP2 MTF2 ZNF300 WFDC10B DKK3 LDLRAD3 CCNJ PON2 UBC DCPH1 SHISA2 NUP54 USP43 SUCO PXDN FMNL2 E2F6 DEPDC1B
CPD NOC3L LRRTM1 SMS AJUBA MLF1 NOTCH2 BZW1P2 ITGA3 NUDT21 CSNK2A1 PDIA3 FXR1 PLK4 CCN1 HCG4B STT3A KIF20B C10orf88 GPAM DNM1 TUSC3 PSMD2 SMARCD1 CTNNAL1
SINHCAF CAB39 ABITRAM GTF2F2 CTBP2 CENPF CNIH1 TRIM46 LAMC2 CYCSP24 UBE2G1 PRTFDC1 IGFN1 DNAJB11 RP11-478C6.6 MAP4K4 ZMYM3 CD276 KPNA3 CRIPTOP7 ITGB1 HYCC1 GPC2 XRCC5 MEX3C
PPP4R2 GUCY1B1 FHOD1 NEDD1 MMP14 RP11-111E14.2 STX1A TMEM178B ATP2B1 SLCO4A1 PRRG1 DENR CADM1 PSMA2 KRTAP2-3 TMEM132A CDK6 TXNDC12 KLHL14 COMMD2 ZP4 ZNF354C PSMD14 MPHOSPH6 LRP8

Transcription factor: HMGA2 (high mobility group AT-hook 2)
